Gene-disease associations from all sources, text mining included, DisGeNET
Organism: Homo sapiens

Rhabdomyosarcoma 1: SLC22A18, MKI67, MIB1
Rhabdomyosarcoma of cervix uteri: DICER1
Rhabdomyosarcoma with ganglionic differentiation: ETV6, HRAS
Rhabdomyosarcoma, Embryonal, 2: DICER1
Rhabdoviridae Infections: SPCS1
Rhesus antibodies (anti-D): LOC102723407, LOC102724971
Rheumatic Chorea: NKX2-1, CACNA2D2, CD14, CD80, CD86
Rheumatic aortic regurgitation: CCN2
Rheumatic disease of mitral valve: MMP2, MMP9
Rheumatic fever in children: TLR2
Rheumatic joint disease: SOST
Rheumatic mitral regurgitation: MMP1
Rheumatoid Purpura: C3, PLAU
Rheumatoid arthritis in remission: MSTN
Rheumatoid arthritis of ankle: TNF
Rheumatoid lung disease: ERVK-2, ERVK-12, ERVK-22, ERVK-11
Rhinencephalic Epilepsy: KCNT1
Rhinitis, Vasomotor: MUC1, MUC7
Rhinolalia: GRIN2A, TTPA, MFSD2A
Rhinoscleroma: HLA-DQA1
Rhinosporidiosis: RNA28SN5
Rhizarthrosis: AGRP, ARTN
Rhizo-meso-acromelic limb shortening: TRIP11
Rhizomelic chondrodysplasia punctata, type 2: GNPAT
Rhizomelic chondrodysplasia punctata, type 3: AGPS
Rhizomelic leg shortening: LBR, KIAA0586, CSPP1
Rhodococcus equi infection: SLC11A1
Rhombencephalosynapsis: L1CAM, LMX1A, ZIC2, ADGRL2
Rhonchi: GSTP1, IL4
Rhonchopathy: TFF3
Rhythm from artificial pacing: TBX18
Rib exostoses: EXT1, EXT2
Ribbing disease: TGFB1
Riboflavin Deficiency: SLC52A1, GSR, SLC52A3, APOB, MTHFR
Ribose 5-Phosphate Isomerase Deficiency: RPIA
Richieri Costa Pereira syndrome: EIF4A3, TLR4
Rickets of the lower limbs: DMP1, FAH, ENPP1
Riddle Syndrome: RNF168, TP53BP1, BRCA1, RNF17, UBE2U
Ridged cranial sutures: PEX1
Rieger syndrome 2 (disorder): MAP3K8, SULT1E1
